# macroautophagy

Organism: Xenopus laevis
Source: Gene Ontology annotations
Aspect: biological process
Evidence codes: IEA electronic annotation; ISS sequence or structural similarity

The autophagic process that proceeds via the formation of an autophagosome.

Genes annotated directly (3):
- vcp.S (valosin containing protein S homeolog): acts upstream of or within, ISS
- plaa.S (phospholipase A2-activating protein S homeolog): acts upstream of or within, ISS
- yod1.L (YOD1 deubiquitinase L homeolog): acts upstream of or within, ISS

Genes annotated directly: acts upstream of or within, IEA (6):
- map1lc3c.L (microtubule associated protein 1 light chain 3 gamma L homeolog)
- vps37b.L (VPS37B, ESCRT-I subunit L homeolog)
- vps25.L (vacuolar protein sorting 25 homolog L homeolog)
- pik3r4.L (phosphoinositide-3-kinase regulatory subunit 4 L homeolog)
- vps37b.S (VPS37B, ESCRT-I subunit S homeolog)
- pik3r4.S (phosphoinositide-3-kinase regulatory subunit 4 S homeolog)

Further genes annotated to more specific terms (36):
- spart.L (spartin L homeolog)
- atg4b.L (autophagy related 4B, cysteine peptidase L homeolog)
- pex5.S (peroxisomal biogenesis factor 5 S homeolog)
- atg16l1.S (autophagy related 16 like 1 S homeolog)
- tmem41b.L (transmembrane protein 41B L homeolog)
- wipi2.L (WD repeat domain, phosphoinositide interacting 2 L homeolog)
- wipi1.S (WD repeat domain, phosphoinositide interacting 1 S homeolog)
- rb1cc1.L (RB1 inducible coiled-coil 1 L homeolog)
- atg4d.L (autophagy related 4D, cysteine peptidase L homeolog)
- atg13.S (autophagy related 13 S homeolog)
- atg16l1.L (autophagy related 16 like 1 L homeolog)
- nipsnap1.S (nipsnap homolog 1 S homeolog)
- nipsnap2.S (nipsnap homolog 2 S homeolog)
- atg13.L (autophagy related 13 L homeolog)
- retreg3.L (reticulophagy regulator family member 3 L homeolog)
- wdr45b.S (WD repeat domain 45B S homeolog)
- uba5.S (ubiquitin like modifier activating enzyme 5 S homeolog)
- ufm1.L (ubiquitin-fold modifier 1 L homeolog)
- retreg1.L (reticulophagy regulator 1 L homeolog)
- retreg1.S (reticulophagy regulator 1 S homeolog)
- atg12.S (autophagy related 12 S homeolog)
- retreg3.S (reticulophagy regulator family member 3 S homeolog)
- rb1cc1.S (RB1 inducible coiled-coil 1 S homeolog)
- nipsnap2.L (nipsnap homolog 2 L homeolog)
- nipsnap3a.S (nipsnap homolog 3A S homeolog)
- nipsnap1.L (nipsnap homolog 1 L homeolog)
- acbd5.L (acyl-CoA binding domain containing 5 L homeolog)
- nipsnap3a.L (nipsnap homolog 3A L homeolog)
- atp13a2.L (ATPase cation transporting 13A2 L homeolog)
- wipi1.L (WD repeat domain, phosphoinositide interacting 1 L homeolog)
- rimoc1.L (RAB7A interacting MON1-CCZ1 complex subunit 1 L homeolog)
- wdr45.S (WD repeat domain 45 S homeolog)
- atg3.S (autophagy related 3 S homeolog)
- pik3c3.L (phosphatidylinositol 3-kinase catalytic subunit type 3 L homeolog)
- pex2.L (peroxisomal biogenesis factor 2 L homeolog)
- atg5.L (autophagy related 5 L homeolog)

Identifier: GO:0016236
Parent terms: is a autophagy
Child terms with annotated genes: mitophagy (9); pexophagy (3); reticulophagy (6); lipophagy (1); autophagosome-lysosome fusion (1); autophagosome maturation (1); autophagosome organization (17)
